DNA-templated transcription initiation
Nakaseomyces glabratus CBS 138, Gene Ontology annotations

The initial step of transcription, consisting of the assembly of the RNA polymerase preinitiation complex (PIC) at a gene promoter, as well as the formation of the first few bonds of the RNA transcript. Transcription initiation includes abortive initiation events, which occur when the first few nucleotides are repeatedly synthesized and then released, and ends when promoter clearance takes place.

Identifier: GO:0006352
Synonyms: DNA-dependent RNA polymerase complex assembly at promoter; DNA-dependent transcription, initiation; DNA-templated transcription, initiation; initiation of DNA-dependent transcription; initiation of transcription, DNA-dependent
Parent terms: is a RNA biosynthetic process; part of DNA-templated transcription
Child terms with annotated genes: transcription initiation at RNA polymerase I promoter (5); transcription initiation at RNA polymerase II promoter (24); transcription initiation at RNA polymerase III promoter (6); transcription initiation at mitochondrial promoter (1); transcription preinitiation complex assembly (3)
Aspect: biological process
Evidence codes: IEA electronic annotation

Genes annotated directly: acts upstream of or within, IEA (10):
CAGL0E01397g, CAGL0E00935g, CAGL0G06974g, CAGL0I06688g, CAGL0I04400g, CAGL0E05478g, CAGL0J00869g, CAGL0J11726g, CAGL0M05005g, CAGL0F02673g

Further genes annotated to more specific terms (34):
ADA3, AMT1, CAGL0A00803g, CAGL0A02695g, CAGL0A03630g, CAGL0D03410g, CAGL0E02453g, CAGL0E02893g, CAGL0F07249g, CAGL0F07381g, CAGL0F08151g, CAGL0G04059g, CAGL0G10021g, CAGL0H04829g, CAGL0H10318g, CAGL0I07799g, CAGL0J06842g, CAGL0J07106g, CAGL0J09878g, CAGL0J10934g, CAGL0J11792g, CAGL0K07964g, CAGL0K12628g, CAGL0L02057g, CAGL0L02799g,
CAGL0L08250g, CAGL0M05203g, CAGL0M05863g, CAGL0M11264g, CHD1, GCN5, RPB1, RPB2, SNF2
